Organism: Aspergillus nidulans FGSC A4
Source: Gene Ontology annotations
Aspect: cellular component
Evidence codes: IBA biological aspect of ancestor; IDA direct assay; IEA electronic annotation

Genes annotated directly (9):
- ANIA_11104 (WASP family protein): is active in, IEA | located in, IEA
- ANIA_00140 (actin-related protein 3): is active in, IBA; IEA | located in, IEA
- ANIA_00673 (actin-related protein 2): is active in, IEA
- ANIA_06341 (coronin): is active in, IEA | located in, IEA
- acnA: is active in, IEA | located in, IEA
- myoA: is active in, IBA; IEA | located in, IDA PMID:10658211; IEA
- ANIA_05686 (tropomyosin tpmA): is active in, IEA
- ANIA_00184 (GMF family protein): is active in, IBA; IEA | located in, IEA
- ANIA_08065 (actin-related protein 2/3 complex subunit 3): is active in, IEA

Genes annotated directly: is active in, IBA | located in, IEA (4):
- ANIA_01462 (cytoskeletal protein-binding protein SLA1)
- ANIA_02516 (amphiphysin)
- ANIA_02756 (protein slaB)
- sac6 (fimbrin)

Genes annotated directly: is active in, IBA (11):
ANIA_00605, ANIA_01768, ANIA_02317, ANIA_03732, ANIA_04168, ANIA_04463, ANIA_07760, ANIA_08831, ANIA_10288, ANIA_10714, cap1

Genes annotated directly: located in, IEA (9):
- ANIA_00317 (EF hand domain protein)
- ANIA_05778 (WD40 repeat domain-containing protein)
- ANIA_08698 (actin-related protein 2/3 complex subunit 4 family protein)
- ANIA_10942 (WD40 repeat domain-containing protein)
- ANIA_10980 (uncharacterized protein)
- cap2 (F-actin-capping protein subunit beta)
- capA (adenylate cyclase-binding protein)
- end3 (cytoskeletal adaptor protein SagA)
- pan1 (actin cytoskeleton-regulatory complex protein PAN1)

GO term: actin cortical patch
An endocytic patch that consists of an actin-containing structure found at the plasma membrane in cells; formed of networks of branched actin filaments that lie just beneath the plasma membrane and assemble, move, and disassemble rapidly. An example of this is the actin cortical patch found in Saccharomyces cerevisiae.
Identifier: GO:0030479
Synonyms: actin patch
Parent terms: is a endocytic patch; part of cortical actin cytoskeleton
